# positive regulation of epithelial cell proliferation (GO:0050679)

Organism: Danio rerio
Source: FishEnrichr library GO Biological Process 2018
Set type: genes annotated to a Gene Ontology biological process

Genes (13):
mst1, nrarpa, nrarpb, pdgfbb, pgfb, vegfaa, vegfab, vegfba, vegfbb, vegfc, vegfd, vip, vipb
